Organism: Homo sapiens
Source: Harmonizome dataset GO Biological Process Annotations 2025
Set type: biological process
Association: gene-biological process associations from curated gene annotations
Measurement: association by literature curation

Genes (31):
- CWH43 (cell wall biogenesis 43 C-terminal homolog)
- DPM1 (dolichyl-phosphate mannosyltransferase subunit 1, catalytic)
- DPM2 (dolichyl-phosphate mannosyltransferase subunit 2, regulatory)
- DPM3 (dolichyl-phosphate mannosyltransferase subunit 3, regulatory)
- GPAA1 (glycosylphosphatidylinositol anchor attachment 1)
- MPPE1 (metallophosphoesterase 1)
- PGAP1 (post-GPI attachment to proteins inositol deacylase 1)
- PGAP2 (post-GPI attachment to proteins 2)
- PGAP3 (post-GPI attachment to proteins phospholipase 3)
- PGAP4 (post-GPI attachment to proteins GalNAc transferase 4)
- PIGA (phosphatidylinositol glycan anchor biosynthesis class A)
- PIGB (phosphatidylinositol glycan anchor biosynthesis class B)
- PIGC (phosphatidylinositol glycan anchor biosynthesis class C)
- PIGF (phosphatidylinositol glycan anchor biosynthesis class F)
- PIGG (phosphatidylinositol glycan anchor biosynthesis class G (EMM blood group))
- PIGH (phosphatidylinositol glycan anchor biosynthesis class H)
- PIGK (phosphatidylinositol glycan anchor biosynthesis class K)
- PIGL (phosphatidylinositol glycan anchor biosynthesis class L)
- PIGM (phosphatidylinositol glycan anchor biosynthesis class M)
- PIGN (phosphatidylinositol glycan anchor biosynthesis class N)
- PIGO (phosphatidylinositol glycan anchor biosynthesis class O)
- PIGP (phosphatidylinositol glycan anchor biosynthesis class P)
- PIGQ (phosphatidylinositol glycan anchor biosynthesis class Q)
- PIGS (phosphatidylinositol glycan anchor biosynthesis class S)
- PIGT (phosphatidylinositol glycan anchor biosynthesis class T)
- PIGU (phosphatidylinositol glycan anchor biosynthesis class U)
- PIGV (phosphatidylinositol glycan anchor biosynthesis class V)
- PIGW (phosphatidylinositol glycan anchor biosynthesis class W)
- PIGY (phosphatidylinositol glycan anchor biosynthesis class Y)
- PIGZ (phosphatidylinositol glycan anchor biosynthesis class Z (Gwada blood group))
- SLC30A5 (solute carrier family 30 member 5)

Set: GPI anchored protein biosynthesis
Link: http://amigo.geneontology.org/amigo/term/GO:0180046
